biofilm formation: increased
Saccharomyces cerevisiae S288C, Saccharomyces Genome Database phenotype annotations

The ability to form a layer on solid surfaces with or without other microorganisms.

Genes whose perturbation gives this phenotype (203):
- AAC3: null, systematic mutation set PMID:25009170
- AAT1: null, systematic mutation set PMID:25009170
- ACO2 (aconitate hydratase ACO2): null, systematic mutation set PMID:24034557
- AIM21 (Aim21p): null, systematic mutation set PMID:24034557
- AIM23: null, systematic mutation set PMID:24034557
- AIM29: null, systematic mutation set PMID:24034557
- AMD1: null, systematic mutation set PMID:25009170
- ARO8: overexpression, homozygous diploid, biofilm formation increased by 20% relative to wt PMID:33852023
- ASF2: null, systematic mutation set PMID:24034557
- ATG10: null, systematic mutation set PMID:25009170
- ATG3: null, systematic mutation set PMID:25009170
- ATP11: null, systematic mutation set PMID:25009170
- BIL1: null, systematic mutation set PMID:24034557
- BSP1: null, systematic mutation set PMID:24034557
- BTN2: null, classical genetics PMID:18554307
- CAN1: null, classical genetics, significant increase in biofilm formation relative to wt; enhanced biofilm formation abolished by de PMID:38903792
- CAT5: null, systematic mutation set PMID:25009170
- CBP1: null, systematic mutation set PMID:25009170
- CBP2: null, systematic mutation set PMID:25009170
- CCW12: null, systematic mutation set PMID:24034557
- CDC55: null, systematic mutation set PMID:24034557
- CHS3: null, systematic mutation set PMID:25009170
- CHS6: null, systematic mutation set PMID:24034557
- CMS1: null, systematic mutation set PMID:25009170
- CNM67: null, systematic mutation set PMID:25009170
- COS1: null, systematic mutation set PMID:25009170
- COX10: null, systematic mutation set PMID:25009170
- COX12: null, systematic mutation set PMID:25009170
- COX19: null, systematic mutation set PMID:25009170
- COX5B: null, systematic mutation set PMID:24034557
- COX6: null, systematic mutation set PMID:25009170
- CPT1: null, systematic mutation set PMID:24034557
- CSM4: null, systematic mutation set PMID:24034557
- CUS2: null, systematic mutation set PMID:25009170
- CWP1: null, systematic mutation set PMID:24034557
- CYT1: null, systematic mutation set PMID:25009170
- CYT2: null, systematic mutation set PMID:25009170
- DDI2: null, systematic mutation set PMID:24034557
- DFG10 (putative polyprenol reductase): null, systematic mutation set PMID:24034557
- DGR1 (Dgr1p): null, systematic mutation set PMID:25009170
- DIG1: null, systematic mutation set PMID:24034557
- DRN1: null, systematic mutation set PMID:24034557
- EAF3: null, systematic mutation set PMID:24034557
- ECM2: null, systematic mutation set PMID:24034557; null, systematic mutation set PMID:25009170
- EGT2: null, systematic mutation set PMID:24034557
- ERG3: null, systematic mutation set PMID:24034557
- ERV14: null, systematic mutation set PMID:24034557
- EXG2: null, systematic mutation set PMID:24034557; null, systematic mutation set PMID:25009170
- FKH2: null, systematic mutation set PMID:24034557
- FLO10: overexpression, classical genetics PMID:37525255
- FLO11: overexpression, classical genetics PMID:17233763
- FLO5 (flocculin FLO5): overexpression, classical genetics PMID:37525255
- FLO8 (pseudo): overexpression, classical genetics PMID:37525255
- FZO1: null, systematic mutation set PMID:25009170
- GAL7: null, systematic mutation set PMID:25009170
- GIP1: null, systematic mutation set PMID:25009170
- GRR1: null, systematic mutation set PMID:24034557
- GTF1 (glutamyl-tRNA(Gln) amidotransferase subunit F): null, systematic mutation set PMID:25009170
- HER2: null, systematic mutation set PMID:25009170
- HMI1: null, systematic mutation set PMID:25009170
- HOI1: null, systematic mutation set PMID:25009170
- HSE1: null, systematic mutation set PMID:24034557
- HSL1: null, systematic mutation set PMID:24034557
- IDS2 (Ids2p): null, systematic mutation set PMID:25009170
- IES1: null, systematic mutation set PMID:24034557
- IKI3: null, systematic mutation set PMID:24034557
- IMG2 (mitochondrial 54S ribosomal protein mL49 IMG2): null, systematic mutation set PMID:25009170
- IRC16: null, systematic mutation set PMID:24034557
- IRS4: null, systematic mutation set PMID:24034557
- ISM1: null, systematic mutation set PMID:25009170
- KAP122: null, systematic mutation set PMID:24034557
- KIP1: null, systematic mutation set PMID:25009170
- MCT1: null, systematic mutation set PMID:25009170
- MEP1: null, systematic mutation set PMID:24034557
- MGM1: null, systematic mutation set PMID:25009170
- MNN10: null, systematic mutation set PMID:24034557; null, systematic mutation set PMID:25009170
- MNP1: null, systematic mutation set PMID:25009170
- MRC1: null, systematic mutation set PMID:25009170
- MRF1: null, systematic mutation set PMID:25009170
- MRP10: null, systematic mutation set PMID:25009170
- MRP4: null, systematic mutation set PMID:25009170
- MRP51: null, systematic mutation set PMID:25009170
- MRP7: null, systematic mutation set PMID:25009170
- MRPL11: null, systematic mutation set PMID:25009170
- MRPL13: null, systematic mutation set PMID:25009170
- MRPL17: null, systematic mutation set PMID:25009170
- MRPL19: null, systematic mutation set PMID:25009170
- MRPL28: null, systematic mutation set PMID:24034557
- MRPL35: null, systematic mutation set PMID:24034557
- MRPL4: null, systematic mutation set PMID:25009170
- MRPL51: null, systematic mutation set PMID:25009170
- MRPL6 (mitochondrial 54S ribosomal protein uL6m MRPL6): null, systematic mutation set PMID:25009170
- MRPL8: null, systematic mutation set PMID:25009170
- MSD1: null, systematic mutation set PMID:25009170
- MSK1 (lysine--tRNA ligase MSK1): null, systematic mutation set PMID:24034557
- MSY1: null, systematic mutation set PMID:25009170
- MUB1 (MYND-type zinc finger protein MUB1): null, systematic mutation set PMID:24034557
- MUD2: null, systematic mutation set PMID:24034557
- NAP1: null, systematic mutation set PMID:24034557
- NIT3: null, systematic mutation set PMID:24034557
- NTH2: null, systematic mutation set PMID:25009170
- OCA4: null, systematic mutation set PMID:24034557
- OGG1: null, systematic mutation set PMID:25009170
- OXA1: null, systematic mutation set PMID:25009170
- PDB1: null, systematic mutation set PMID:25009170
- PET117: null, systematic mutation set PMID:25009170
- PET191: null, systematic mutation set PMID:25009170
- PFS1: null, systematic mutation set PMID:24034557
- PGC1: null, systematic mutation set PMID:24034557
- PHD1: null, systematic mutation set PMID:24034557
- PIP2: null, systematic mutation set PMID:24034557
- PKP2: null, systematic mutation set PMID:24034557
- PPT1: null, systematic mutation set PMID:24034557
- PSY2: null, systematic mutation set PMID:24034557
- PTK2: null, systematic mutation set PMID:24034557
- QCR2: null, systematic mutation set PMID:25009170
- QDR3: null, systematic mutation set PMID:25009170
- RAD34: null, systematic mutation set PMID:24034557
- RCR1: null, systematic mutation set PMID:25009170
- RFM1: null, systematic mutation set PMID:25009170
- RHB1: null, systematic mutation set PMID:24034557
- RIM1: null, systematic mutation set PMID:25009170
- RIM2: null, systematic mutation set PMID:25009170
- RIP1: null, systematic mutation set PMID:25009170
- RNP1: null, systematic mutation set PMID:24034557
- ROM2: null, systematic mutation set PMID:24034557
- RPB9 (DNA-directed RNA polymerase II core subunit RPB9): null, systematic mutation set PMID:25009170
- RPL14B (60S ribosomal protein eL14 RPL14B): null, systematic mutation set PMID:25009170
- RPL18B: null, systematic mutation set PMID:25009170
- RPL26A: null, systematic mutation set PMID:24034557
- RPS27A: null, systematic mutation set PMID:24034557
- RRG8: null, systematic mutation set PMID:25009170
- RRG9: null, systematic mutation set PMID:25009170
- RSM10: null, systematic mutation set PMID:25009170
- RSM18 (mitochondrial 37S ribosomal protein bS18m RSM18): null, systematic mutation set PMID:25009170
- RSM19: null, systematic mutation set PMID:25009170
- RSM25: null, systematic mutation set PMID:24034557
- RUD3: null, systematic mutation set PMID:25009170
- SCO2: null, systematic mutation set PMID:25009170
- SEC66: null, systematic mutation set PMID:25009170
- SEG2: null, systematic mutation set PMID:24034557
- SER33: null, systematic mutation set PMID:24034557
- SGF11: null, systematic mutation set PMID:24034557
- SIT4: null, systematic mutation set PMID:24034557
- SLS1: null, systematic mutation set PMID:25009170
- SMA2 (Sma2p): null, systematic mutation set PMID:25009170
- SNF7: null, systematic mutation set PMID:25009170
- SNQ2: null, systematic mutation set PMID:24034557
- SOM1: null, systematic mutation set PMID:25009170
- SPF1: null, systematic mutation set PMID:24034557
- SPO14: null, systematic mutation set PMID:24034557
- SPR3: null, systematic mutation set PMID:24034557
- SPT10: null, systematic mutation set PMID:24034557
- SRB5: null, systematic mutation set PMID:24034557
- SRP14: null, systematic mutation set PMID:25009170
- SWS2: null, systematic mutation set PMID:25009170
- SYG1 (Syg1p): null, systematic mutation set PMID:24034557
- TCM62: null, systematic mutation set PMID:25009170
- TDH2: null, systematic mutation set PMID:24034557
- TEX1: null, systematic mutation set PMID:24034557
- THI4: null, systematic mutation set PMID:24034557
- TIM21: null, systematic mutation set PMID:24034557
- TIP1: null, systematic mutation set PMID:25009170
- TLD1: overexpression, classical genetics, significant increase relative to wt, with a large increase in cell surface hydrophobicity PMID:34482605
- TRK2: null, systematic mutation set PMID:24034557
- TRM9 (tRNA (carboxymethyluridine(34)-5-O)-methyltransferase): null, systematic mutation set PMID:24034557
- UGA2: null, systematic mutation set PMID:25009170
- UMP1: null, systematic mutation set PMID:25009170
- VAN1: null, systematic mutation set PMID:25009170
- VLD1: null, systematic mutation set PMID:25009170
- VMA8: null, systematic mutation set PMID:25009170
- YBL081W: null, systematic mutation set PMID:25009170
- YBR062C: null, systematic mutation set PMID:25009170
- YBR287W: null, systematic mutation set PMID:24034557
- YER068C-A: null, systematic mutation set PMID:24034557
- YGL138C: null, systematic mutation set PMID:24034557
- YGR126W: null, systematic mutation set PMID:24034557
- YGR153W: null, systematic mutation set PMID:24034557
- YHR131C: null, systematic mutation set PMID:24034557
- YHR180W: null, systematic mutation set PMID:24034557
- YHS7: null, systematic mutation set PMID:24034557
- YIL059C: null, systematic mutation set PMID:24034557
- YJL175W: null, systematic mutation set PMID:25009170
- YJR142W: null, systematic mutation set PMID:24034557
- YKR015C: null, systematic mutation set PMID:24034557
- YKR047W: null, systematic mutation set PMID:24034557
- YLR126C: null, systematic mutation set PMID:24034557
- YLR361C-A: null, systematic mutation set PMID:25009170
- YMC2: null, systematic mutation set PMID:24034557
- YML009W-B: null, systematic mutation set PMID:24034557
- YML6: null, systematic mutation set PMID:25009170
- YMR114C: null, systematic mutation set PMID:24034557
- YMR119W-A: null, systematic mutation set PMID:24034557
- YMR175W-A: null, systematic mutation set PMID:25009170
- YNL320W: null, systematic mutation set PMID:24034557
- YNL324W: null, systematic mutation set PMID:24034557
- YNL338W: null, systematic mutation set PMID:24034557
- YOR300W: null, systematic mutation set PMID:25009170
- YOR366W: null, systematic mutation set PMID:24034557
- YPK1: null, systematic mutation set PMID:24034557
- YPL205C: null, systematic mutation set PMID:24034557
- YRF1-6: null, systematic mutation set PMID:24034557
- YSW1 (Ysw1p): null, systematic mutation set PMID:25009170
